# natural killer cell proliferation

Organism: Homo sapiens
Source: Gene Ontology annotations
Aspect: biological process
Evidence codes: IEA electronic annotation; ISS sequence or structural similarity

The expansion of a natural killer cell population by cell division.

Genes annotated directly (3):
- ELF4 (E74 like ETS transcription factor 4): involved in, ISS; IEA
- EMP2 (epithelial membrane protein 2): involved in, ISS; IEA
- SLAMF1 (signaling lymphocytic activation molecule family member 1): involved in, IEA

Identifier: GO:0001787
Synonyms: NK cell proliferation
Parent terms: is a natural killer cell activation; is a lymphocyte proliferation
